Disease: linear nevus sebaceous syndrome
Species: Xenopus tropicalis
Database: Alliance of Genome Resources disease annotations
Description: A syndrome characterized by sebaceous nevi typically on the face and associated with variable ipsilateral abnormalities of the central nervous system, ocular anomalies, and skeletal defects that has material basis in somatic mosaic mutations in the NRAS, HRAS, or KRAS genes on chromosomes 1p13.2, 11p15.5, or 12p12.1, respectively.
Identifier: DOID:0111530
Synonyms: epidermal nevus syndrome; Feuerstein Mims syndrome; inflammatory linear verrucose epidermal nevus; inflammatory linear verrucous epidermal naevus; Jadassohn nevus phakomatosis; Jadassohn Nevus Sebaceus
Parent terms: is a Neurocutaneous Syndromes; is a Nevus; is a Multiple Abnormalities
Evidence codes: IEA electronic annotation

Associated genes (3):
- hras (HRas proto-oncogene, GTPase): implicated via orthology, IEA based on HRAS (Hsa)
- kras (KRAS proto-oncogene, GTPase): implicated via orthology, IEA based on KRAS (Hsa)
- nras (neuroblastoma RAS viral (v-ras) oncogene homolog): implicated via orthology, IEA based on NRAS (Hsa)
